# ZNF624 (zinc finger protein 624)

Organism: Homo sapiens
Source: ChEA3, GTEx co-expression library
Content: the 300 genes whose expression follows the factor's most closely across GTEx samples

Co-expressed genes (300):
VIRMA, HAUS6, MMS22L, C18orf54, GTF2H1, CAPRIN1, USP1, SMC3, TASOR, CREB1, SLC24A1, HMGXB4, RASA1, ZKSCAN4, INTS2, C4orf46, ANKRD50, CEP135, G2E3, POC5, FANCM, EXOSC9, MIS18A, C3orf38, JRKL,
ZNF570, BOD1L1, ARL6IP6, DOCK7, METTL14, SNX6, ZNF280C, POLH, KLHL9, SUPT16H, FIRRM, AQR, IGF2BP1, GSTCD, CAND1, ZNF501, PRPF40A, APPBP2, OBI1, TIPIN, IFT70B, BRIP1, TAF2, SPDL1, NXT2,
PRKDC, SFR1, TMA16, YLPM1, SMC2, C5orf34, DR1, ZNF572, RBM27, KIF20B, IFT52, SNAPC1, TRMT5, HEATR1, FIP1L1, CBX3, ACTL6A, MED1, CDC23, EXOC5, PPP1R8, PLK4, SGO2, TAF1A, CCDC77,
CCDC138, CSNK1G3, ZMYM4, CTDSPL2, ESF1, GTF2H3, C10orf88, NUP107, ZNHIT6, ZFP69, FDXACB1, RTTN, STX18-AS1, POLK, CEP57L1, BRCA2, TAF1B, SCAF8, RBM43, DIS3, ADNP, POT1, GOPC, FANCB, RFWD3,
KPNB1, TUBGCP3, ZSCAN12, HOXC6, PSMC3IP, TTC5, HDAC2, TPR, ZWILCH, ZNF699, MSH2, USP8, FRMD6, AHRR, ZNF829, IFT56, IGF2BP3, TBC1D32, PROKR1, KIF18A, SEC22A, CPSF3, EME1, SHOC2, FAF2,
PALB2, CENPL, WDHD1, PWP1, FAAP24, TOPBP1, DDHD1, PCDH18, TIGD6, RIMOC1, MIS18BP1, ZNF845, TBCCD1, ZNF311, DMC1, CHML, ZNF573, GBA2, CHEK1, CENPH, WASHC4, KIAA1586, UBXN7, CEP120, ANKIB1,
NCAPG2, RO60, PMS1, CSE1L, REST, SMG8, GMPS, VPS26A, VGLL3, S100PBP, CFAP97, ZFP64, KIF2A, BUB1B, RNF2, CSNK1G1, HESX1, POLR3C, DNAJC14, NUF2, FANCI, SNW1, GINS1, TRAM2, VRK1,
IPO11, ZZZ3, FBXO43, CKAP2, KLHL12, ZMYM1, TTK, TRIM59, KIF23, LYRM4-AS1, TOP2A, KDM5A, KNL1, TEX10, SPTLC1, TOPORS, SHOX2, KIF15, RSPRY1, ORC5, CD109, KNTC1, QSER1, DSE, STK4-DT,
RAI14, WAPL, SASS6, POFUT3, PDCL, ZNF236, ZNF623, ASXL2, SUZ12, EFCAB11, ZNF677, LCORL, PQBP1, ALG10B, GABPA, SUV39H2, MSL3B, R3HCC1L, ZNF225, FER, NBPF3, CIP2A, SPIN2A, LINC01117, SLX4IP,
DIAPH3, RACGAP1, TAOK1, XRCC2, PLEKHG4, ZDHHC20, SMARCAD1, TDP1, MTBP, NOTCH2, KHDRBS1, TRIP13, GNB4, UTP25, SMARCA5, BUB1, DHX9, NECTIN3, ANKRD61, AASDH, WDR41, ZC3HAV1L, SENP1, C8orf48, ADAM10,
ZNF264, ATXN3, NUP54, BRD10, MCM6, DTL, INTS7, ALG10, SBF2, ASTE1, CEP152, LNCTAM34A, UBTD2, COMMD2, SMARCE1, HOXC4, KIAA0586, ZNF28, GTF2A1, EXOSC3, LINC00449, SKP2, SP3, KLHL7-DT, ZBTB35,
ADAT1, EXOC2, EXOC1, CDCA2, LRRC58, DNAJC9-AS1, S1PR2, UTP23, EEA1, ZNF724, ZNF597, ZNF675, RNF139, TRIP12, GXYLT1, ZFP30, TNPO1, ACAP2, TRAIP, RAD51D, TBC1D5, ZNF567, BBX, FSCN1, ZNF20
